MiRTarBase microRNA Targets
Organism: Homo sapiens
Source: Harmonizome
Target genes of microRNAs from published experiments

hsa-miR-1292-5p: H2BC12, PRR5, PSMG4, YBX1
hsa-miR-208a-3p: CDKN1A, ETS1, MED13
hsa-miR-1271-5p: IGF2R
hsa-miR-181a-2-3p: ARID1A
hsa-miR-3131: RCC2
hsa-miR-299-5p: CDKN1A, SPP1
hsa-miR-299-3p: FXN
hsa-miR-675-5p: RB1
hsa-miR-490-3p: ERGIC3
hsa-miR-506-3p: FXN
hsa-miR-450b-5p: NME2
hsa-miR-548o-3p: SMU1
hsa-miR-33a-3p: CNIH1
hsa-miR-29b-2-5p: CDK13, DHX40, GAPDH, TRPC5, UROS, ZC3H18
hsa-miR-374a-3p: POLR1D
hsa-miR-584-5p: ROCK1
hsa-miR-663b: PLAAT5
hsa-miR-3177-3p: DDX49, ENO1, SSR3, ZNF282
hsa-miR-597-5p: TSPAN18
hsa-miR-1304-5p: PDIA6
hsa-miR-29c-5p: NOB1, PTER, USP22
hsa-miR-3065-3p: RINT1
hsa-miR-129-2-3p: CCP110, SOX4, TUT1, UBE2F, UNG
hsa-miR-23a-5p: ATF1
hsa-miR-126-5p: ADAM9, CSGALNACT1, CXCL12, MMP7, PTPN7, SLC45A3
hsa-miR-218-1-3p: SLCO3A1
hsa-miR-3187-3p: DBNL, JPT1, PKM, THAP4
hsa-miR-939-5p: AMPD2, SH3BP2
hsa-miR-629-3p: ATP5F1B, DDX3X
hsa-miR-491-5p: BCL2L1, CHD4, TAF10
